# TUG-770

Organism: Homo sapiens
Source: Probes & Drugs

Targets (4):
- DRD3 (dopamine receptor D3): biochemical pActivity 5.96
- FFAR1 (free fatty acid receptor 1): agonist; biochemical pActivity 8.2; cellular pActivity 7.73
- FFAR4 (free fatty acid receptor 4): cellular pActivity 7.12
- TSPO (translocator protein): biochemical pActivity 5.48
